metalloexopeptidase activity
Homo sapiens, Harmonizome dataset GO Molecular Function Annotations 2023

Catalysis of the hydrolysis of a peptide bond not more than three residues from the N- or C-terminus of a polypeptide chain by a mechanism in which water acts as a nucleophile, one or two metal ions hold the water molecule in place, and charged amino acid side chains are ligands for the metal ions. (Gene Ontology, GO_0008235)

Link: http://amigo.geneontology.org/amigo/term/GO:0008235
Set type: molecular function
Association: gene-molecular function associations from curated gene annotations
Measurement: association by literature curation

Genes (58):
CPXM1, MEP1A, CPOX, FOLH1, MMP15, AGBL3, NPEPPS, MMP17, CPE, AEBP1, CPXM2, ZMPSTE24, ACE2, AGBL4, VASH2, CXCR4, CPA3, LOC440434, XPNPEP3, LTA4H, FOLH1B, CPA4, CPA2, METAP2, MATCAP1,
RNPEPL1, CPN1, METAP1, CPZ, TRHDE, ACE, NUDT16, VASH1, CYP2A6, METAP1D, AGBL2, AGBL5, PEPD, AGBL1, CPB2, CPB1, ANPEP, ERAP2, XPNPEP1, CPA5, LNPEP, LVRN, DPEP1, MMP16, MMP14,
CPM, RNPEP, CPD, ENPEP, CPQ, CPA1, AGTPBP1, ERAP1
